Transcription factor: MYCL (MYCL proto-oncogene, bHLH transcription factor)
Species: Homo sapiens
Database: ChEA3 tissue library, breast
Content: genes co-expressed with the factor in samples of this tissue

Co-expressed genes (300):
FZD5, TMEM178A, SEMA3D, GUCA2B, RP11-53M11.5, CRB2, GPC3, DAPK1, CA8, MGAT3, MSX1, SEC63P2, HOXA9, SOX17, HMGA2, GUCA2A, RP11-385M4.2, PNRC2P1, FGF18, HOXA10, DLX6, FAM171B, CYCSP35, HNF1B, NPM1P32,
ENO1P1, LEFTY1, ITM2C, HOXA10-HOXA9, TNNC1, MDK, MTNR1A, CNGB1, ARSL, AC068044.1, MYH10, ACTG1P19, CAGE1, LGR4, KDM4A, KLHL14, GPC4, TRPC6, BTBD3, ID4, BMS1P7, AC091069.1, ATL2, NUAK1, DNAJB5P1,
RP11-597G23.1, RP11-15B24.5, GNPTAB, RP11-507M3.1, PLBD1, RIPK2, IGLVVI-25-1, SMO, RCOR2, SLC2A13P1, RP11-13L2.1, OPRK1, VLDLR, TRIM71, KISS1R, CABCOCO1, TRIM23, AC091493.1, GLP2R, ZBTB39, OR8A1, DAB1, PDPN, OR8A3P, POU3F3,
GAL3ST1, ADGRL2, COL26A1, RP11-11A9.1, WNT8B, KBTBD7, GPLD1, ACVR2B, TMIE, PAX2, PPM1B, BHLHA9, BEX2, NR2F2, HS6ST1, PDXK, CST2P1, RP11-726G23.6, HOXA2, RP11-351N4.4, LRATD2, SNAP91, GLIS3, MTND3P3, HPRT1P3,
HDAC9, GSX2, GRM3, RP11-19P22.3, PITX2, OR7E66P, AC004866.1, IGKV2-36, USP9YP12, RP4-655C5.7, CBS, GU182339.12, GU182347.12, NRARP, USP9YP18, PHGDH, TCEA1, AC087651.1, SPATA7, RP11-73B8.3, RP11-1437A8.2, TSPY18P, TSPY19P, USP9YP8, AC063956.1,
AC063956.2, DLGAP5P1, RP11-483E23.12, RP11-536P16.11, ABC12-47043100G14.2, AC005042.1, AC006499.9, AC007742.3, AC008622.1, AC008641.1, AC010518.2, AC011380.1, AC012363.1, AC016734.1, AC018902.1, AC022210.1, AC026449.1, AC055866.1, AC069499.1, AC073130.2, AC098784.1, AC104581.1, AC105009.1, AL135842.1, AL138751.1,
AL158839.1, AL356135.1, AP001888.1, CDY17P, CH17-184J24.2, CH17-184J24.3, CH17-184J24.4, CH17-220P3.1, CH17-220P3.2, CH17-220P3.3, CR759815.1, CR847794.1, GPM6BP1, GPM6BP2, GU182354.3, GU182358.3, HSFY6P, HSFY7P, HSFY8P, IGHD1-1, IGHD1-14, IGHD1-20, IGHD1-26, IGHD1-7, IGHD1OR15-1A,
IGHD1OR15-1B, IGHD2-21, IGHD2-8, IGHD4-11, IGHD4-17, IGHD4-23, IGHD4-4, IGHD4OR15-4A, IGHD4OR15-4B, IGHD5-12, IGHD5-18, IGHD5-24, IGHD5-5, IGHD5OR15-5A, IGHD5OR15-5B, IGHD6-13, IGHD6-19, IGHD6-25, IGHD6-6, IGHD7-27, IGHVII-15-1, IGHVIII-22-2, MICG, NMTRS-TGA3-1, OFD1P13Y,
RAB9AP2, RAB9AP5, RP1-66C13.2, RP11-145M9.2, RP11-157B13.10, RP11-324E6.8, RP11-467N20.8, RP5-1174J21.1, RP6-166C19.18, RP6-166C19.23, ELOCP10, ELOCP11, ELOCP15, ELOCP16, ELOCP26, ELOCP34, ELOCP4, ELOCP5, ELOCP8, TRBD1, TRDD1, TRDD2, TRDD3, TRIM60P10Y, TRIM60P9Y,
TSPY16P, USP9YP17, USP9YP23, USP9YP24, WI2-1043J20.1, ZNF736P12Y, ZNF736P2Y, RP11-932O9.3, IGHVIII-5-1, RP11-147B8.3, GU182339.6, TRBV22OR9-2, AC010518.3, AP000351.1, RP11-32B5.4, BPY2DP, RP11-356K22.1, USP9YP16, RP11-395E19.5, AL162426.1, CTD-3216D2.4, ZNF736P4Y, RP11-344N17.13, USP9YP22, AC010086.5,
RBMY2OP, GU182353.5, AC126407.1, CDY15P, MLNR, OR8I4P, RBMY2UP, RP11-366N18.5, RP11-541G7.4, RP6-166C19.12, RP6-166C19.13, RP6-166C19.15, RP6-166C19.19, RP6-166C19.21, ANKRD13C-DT, RP11-657G5.2, RP11-317O24.3, RP11-441G8.1, HSFY5P, RP11-213L8.1, RP11-23E10.5, RP11-490P13.2, TSPY21P, USP9YP30, AC017019.1,
RP5-1193P9.4, CDY19P, RP11-108F14.1, RP11-5K16.3, USP9YP33, RP11-105L10.1, FBXL17, AL049872.1, HRK, MTCYBP6, RP1-37N7.7, CTA-21C21.1, IHH, MTND4LP19, PUM1, IGHVIII-67-2, RP11-148O7.2, GU182343.5, RP11-160K17.1, KRTAP9-10P, XKRYP3, XKRYP6, CTC-550B14.10, ELOCP12, ELOCP6
